Factor: ZIC5 (Zic family zinc finger 5) (part 2 of 4)
Species: Homo sapiens
Database: GTRD 20.06
Method: at least one ChIP-seq meta-cluster of the factor in the promoter, -1000 to +100 bp from the transcription start site

Bound genes, continued:
ENDOD1, ENDOG, ENDOV, ENHO, ENKUR, ENO1, ENO1-AS1, ENO2, ENO3, ENOSF1, ENOX1, ENPP1, ENPP3, ENPP4, ENPP7, ENSA, ENSG00000004866, ENSG00000063587, ENSG00000064489, ENSG00000100101, ENSG00000105793, ENSG00000105889, ENSG00000108516, ENSG00000111671, ENSG00000111780,
ENSG00000111850, ENSG00000115239, ENSG00000116957, ENSG00000120709, ENSG00000124224, ENSG00000124593, ENSG00000125514, ENSG00000133808, ENSG00000137843, ENSG00000140650, ENSG00000141858, ENSG00000142539, ENSG00000145391, ENSG00000145979, ENSG00000148362, ENSG00000151067, ENSG00000156273, ENSG00000158169, ENSG00000158747, ENSG00000159216, ENSG00000159239, ENSG00000159247, ENSG00000163602, ENSG00000164053, ENSG00000164393,
ENSG00000166104, ENSG00000166848, ENSG00000167774, ENSG00000167807, ENSG00000169084, ENSG00000169093, ENSG00000170919, ENSG00000171570, ENSG00000172014, ENSG00000172971, ENSG00000173366, ENSG00000174840, ENSG00000175170, ENSG00000176124, ENSG00000176700, ENSG00000176933, ENSG00000177337, ENSG00000178636, ENSG00000178882, ENSG00000180071, ENSG00000181135, ENSG00000181222, ENSG00000182621, ENSG00000183308, ENSG00000184220,
ENSG00000185168, ENSG00000186184, ENSG00000186301, ENSG00000186448, ENSG00000186854, ENSG00000188002, ENSG00000188185, ENSG00000188223, ENSG00000188280, ENSG00000188365, ENSG00000196295, ENSG00000196593, ENSG00000196741, ENSG00000196826, ENSG00000196951, ENSG00000197182, ENSG00000197536, ENSG00000197912, ENSG00000197943, ENSG00000198211, ENSG00000198948, ENSG00000200304, ENSG00000203321, ENSG00000203363, ENSG00000203497,
ENSG00000203706, ENSG00000203709, ENSG00000203761, ENSG00000203804, ENSG00000204055, ENSG00000204060, ENSG00000204422, ENSG00000204685, ENSG00000204860, ENSG00000205361, ENSG00000205488, ENSG00000205534, ENSG00000205622, ENSG00000205794, ENSG00000206120, ENSG00000206145, ENSG00000206417, ENSG00000206828, ENSG00000212127, ENSG00000213160, ENSG00000213697, ENSG00000213888, ENSG00000213904, ENSG00000213964, ENSG00000214089,
ENSG00000214369, ENSG00000214826, ENSG00000214999, ENSG00000215067, ENSG00000215158, ENSG00000215440, ENSG00000215464, ENSG00000215483, ENSG00000215790, ENSG00000215878, ENSG00000216906, ENSG00000217041, ENSG00000217801, ENSG00000218586, ENSG00000219149, ENSG00000219993, ENSG00000220347, ENSG00000220804, ENSG00000221990, ENSG00000223473, ENSG00000223478, ENSG00000223485, ENSG00000223508, ENSG00000223635, ENSG00000223653,
ENSG00000223669, ENSG00000223725, ENSG00000223734, ENSG00000223745, ENSG00000223768, ENSG00000223791, ENSG00000223799, ENSG00000223813, ENSG00000223935, ENSG00000224043, ENSG00000224086, ENSG00000224311, ENSG00000224321, ENSG00000224361, ENSG00000224418, ENSG00000224497, ENSG00000224505, ENSG00000224535, ENSG00000224616, ENSG00000224647, ENSG00000224680, ENSG00000224713, ENSG00000224727, ENSG00000224786, ENSG00000224897,
ENSG00000224988, ENSG00000225039, ENSG00000225138, ENSG00000225173, ENSG00000225205, ENSG00000225264, ENSG00000225360, ENSG00000225407, ENSG00000225422, ENSG00000225446, ENSG00000225496, ENSG00000225511, ENSG00000225513, ENSG00000225675, ENSG00000225727, ENSG00000225806, ENSG00000225850, ENSG00000225880, ENSG00000225914, ENSG00000225969, ENSG00000225981, ENSG00000226054, ENSG00000226212, ENSG00000226239, ENSG00000226330,
ENSG00000226386, ENSG00000226419, ENSG00000226445, ENSG00000226510, ENSG00000226659, ENSG00000226803, ENSG00000226853, ENSG00000226856, ENSG00000226864, ENSG00000226912, ENSG00000226954, ENSG00000227004, ENSG00000227036, ENSG00000227110, ENSG00000227120, ENSG00000227175, ENSG00000227398, ENSG00000227492, ENSG00000227540, ENSG00000227634, ENSG00000227671, ENSG00000227755, ENSG00000227775, ENSG00000227790, ENSG00000227838,
ENSG00000227907, ENSG00000227946, ENSG00000227959, ENSG00000228015, ENSG00000228043, ENSG00000228144, ENSG00000228175, ENSG00000228201, ENSG00000228247, ENSG00000228265, ENSG00000228274, ENSG00000228288, ENSG00000228323, ENSG00000228327, ENSG00000228485, ENSG00000228616, ENSG00000228620, ENSG00000228624, ENSG00000228782, ENSG00000228791, ENSG00000228801, ENSG00000228804, ENSG00000228917, ENSG00000228956, ENSG00000229167,
ENSG00000229204, ENSG00000229299, ENSG00000229388, ENSG00000229447, ENSG00000229539, ENSG00000229582, ENSG00000229666, ENSG00000229715, ENSG00000229766, ENSG00000229782, ENSG00000229862, ENSG00000229931, ENSG00000229947, ENSG00000230021, ENSG00000230061, ENSG00000230084, ENSG00000230091, ENSG00000230185, ENSG00000230310, ENSG00000230337, ENSG00000230385, ENSG00000230438, ENSG00000230530, ENSG00000230641, ENSG00000230658,
ENSG00000230695, ENSG00000230955, ENSG00000230992, ENSG00000231154, ENSG00000231188, ENSG00000231294, ENSG00000231304, ENSG00000231424, ENSG00000231441, ENSG00000231566, ENSG00000231584, ENSG00000231770, ENSG00000231840, ENSG00000231856, ENSG00000231881, ENSG00000231920, ENSG00000231991, ENSG00000232022, ENSG00000232065, ENSG00000232098, ENSG00000232104, ENSG00000232117, ENSG00000232118, ENSG00000232202, ENSG00000232298,
ENSG00000232352, ENSG00000232480, ENSG00000232504, ENSG00000232756, ENSG00000232912, ENSG00000232915, ENSG00000233058, ENSG00000233203, ENSG00000233246, ENSG00000233275, ENSG00000233313, ENSG00000233509, ENSG00000233547, ENSG00000233684, ENSG00000233695, ENSG00000233797, ENSG00000233806, ENSG00000233825, ENSG00000233871, ENSG00000233937, ENSG00000233975, ENSG00000234062, ENSG00000234076, ENSG00000234233, ENSG00000234350,
ENSG00000234494, ENSG00000234509, ENSG00000234571, ENSG00000234685, ENSG00000234699, ENSG00000234775, ENSG00000234784, ENSG00000235013, ENSG00000235021, ENSG00000235058, ENSG00000235151, ENSG00000235159, ENSG00000235189, ENSG00000235214, ENSG00000235237, ENSG00000235280, ENSG00000235308, ENSG00000235408, ENSG00000235888, ENSG00000235910, ENSG00000235924, ENSG00000236008, ENSG00000236021, ENSG00000236200, ENSG00000236269,
ENSG00000236514, ENSG00000236519, ENSG00000236527, ENSG00000236533, ENSG00000236591, ENSG00000236643, ENSG00000236658, ENSG00000236710, ENSG00000236751, ENSG00000237021, ENSG00000237259, ENSG00000237380, ENSG00000237436, ENSG00000237438, ENSG00000237517, ENSG00000237557, ENSG00000237753, ENSG00000237854, ENSG00000237879, ENSG00000237938, ENSG00000237945, ENSG00000237980, ENSG00000238045, ENSG00000238058, ENSG00000238123,
ENSG00000238132, ENSG00000238166, ENSG00000238290, ENSG00000239523, ENSG00000239881, ENSG00000239911, ENSG00000239969, ENSG00000240006, ENSG00000240050, ENSG00000240063, ENSG00000240875, ENSG00000241146, ENSG00000241690, ENSG00000241990, ENSG00000242073, ENSG00000242136, ENSG00000242242, ENSG00000242759, ENSG00000243024, ENSG00000243479, ENSG00000243766, ENSG00000243993, ENSG00000244036, ENSG00000244300, ENSG00000244513,
ENSG00000244573, ENSG00000244619, ENSG00000244627, ENSG00000244649, ENSG00000245059, ENSG00000245281, ENSG00000245322, ENSG00000245552, ENSG00000245750, ENSG00000245768, ENSG00000245904, ENSG00000245910, ENSG00000245958, ENSG00000246095, ENSG00000246334, ENSG00000246627, ENSG00000246877, ENSG00000246982, ENSG00000247317, ENSG00000247324, ENSG00000247699, ENSG00000247735, ENSG00000248050, ENSG00000248101, ENSG00000248235,
ENSG00000248334, ENSG00000248444, ENSG00000248503, ENSG00000248696, ENSG00000248807, ENSG00000248846, ENSG00000248925, ENSG00000248996, ENSG00000249069, ENSG00000249116, ENSG00000249141, ENSG00000249266, ENSG00000249345, ENSG00000249540, ENSG00000249572, ENSG00000249650, ENSG00000249669, ENSG00000249673, ENSG00000249679, ENSG00000249740, ENSG00000249967, ENSG00000249996, ENSG00000250053, ENSG00000250061, ENSG00000250299,
ENSG00000250343, ENSG00000250519, ENSG00000250622, ENSG00000250634, ENSG00000250644, ENSG00000250692, ENSG00000250705, ENSG00000250770, ENSG00000250900, ENSG00000250938, ENSG00000251151, ENSG00000251161, ENSG00000251396, ENSG00000251604, ENSG00000251624, ENSG00000251670, ENSG00000252211, ENSG00000253125, ENSG00000253133, ENSG00000253234, ENSG00000253242, ENSG00000253266, ENSG00000253320, ENSG00000253395, ENSG00000253477,
ENSG00000253549, ENSG00000253552, ENSG00000253582, ENSG00000253603, ENSG00000253618, ENSG00000253669, ENSG00000253823, ENSG00000253845, ENSG00000253917, ENSG00000253966, ENSG00000254027, ENSG00000254271, ENSG00000254348, ENSG00000254483, ENSG00000254554, ENSG00000254610, ENSG00000254635, ENSG00000254678, ENSG00000254692, ENSG00000254699, ENSG00000254732, ENSG00000254762, ENSG00000254779, ENSG00000254791, ENSG00000254854,
ENSG00000254855, ENSG00000254860, ENSG00000254929, ENSG00000254973, ENSG00000254979, ENSG00000255045, ENSG00000255054, ENSG00000255104, ENSG00000255136, ENSG00000255139, ENSG00000255198, ENSG00000255234, ENSG00000255254, ENSG00000255400, ENSG00000255432, ENSG00000255439, ENSG00000255443, ENSG00000255507, ENSG00000255508, ENSG00000255513, ENSG00000255517, ENSG00000255552, ENSG00000255568, ENSG00000255663, ENSG00000255872,
ENSG00000255966, ENSG00000255968, ENSG00000255992, ENSG00000256007, ENSG00000256028, ENSG00000256030, ENSG00000256073, ENSG00000256164, ENSG00000256196, ENSG00000256206, ENSG00000256377, ENSG00000256500, ENSG00000256514, ENSG00000256540, ENSG00000256566, ENSG00000256591, ENSG00000256594, ENSG00000256632, ENSG00000256646, ENSG00000256717, ENSG00000256742, ENSG00000256804, ENSG00000256861, ENSG00000256950, ENSG00000256966,
ENSG00000257052, ENSG00000257135, ENSG00000257155, ENSG00000257252, ENSG00000257303, ENSG00000257327, ENSG00000257341, ENSG00000257390, ENSG00000257402, ENSG00000257433, ENSG00000257489, ENSG00000257622, ENSG00000257921, ENSG00000258017, ENSG00000258048, ENSG00000258130, ENSG00000258168, ENSG00000258256, ENSG00000258285, ENSG00000258311, ENSG00000258325, ENSG00000258384, ENSG00000258404, ENSG00000258457, ENSG00000258539,
ENSG00000258568, ENSG00000258569, ENSG00000258633, ENSG00000258653, ENSG00000258658, ENSG00000258691, ENSG00000258728, ENSG00000258748, ENSG00000258777, ENSG00000258790, ENSG00000258881, ENSG00000258924, ENSG00000258957, ENSG00000258999, ENSG00000259054, ENSG00000259115, ENSG00000259130, ENSG00000259132, ENSG00000259171, ENSG00000259215, ENSG00000259251, ENSG00000259316, ENSG00000259319, ENSG00000259347, ENSG00000259349,
ENSG00000259409, ENSG00000259424, ENSG00000259441, ENSG00000259461, ENSG00000259467, ENSG00000259522, ENSG00000259577, ENSG00000259685, ENSG00000259687, ENSG00000259700, ENSG00000259717, ENSG00000259753, ENSG00000259784, ENSG00000259827, ENSG00000259843, ENSG00000259943, ENSG00000259992, ENSG00000260000, ENSG00000260007, ENSG00000260057, ENSG00000260081, ENSG00000260101, ENSG00000260170, ENSG00000260213, ENSG00000260274,
ENSG00000260281, ENSG00000260285, ENSG00000260338, ENSG00000260342, ENSG00000260352, ENSG00000260411, ENSG00000260430, ENSG00000260443, ENSG00000260475, ENSG00000260493, ENSG00000260498, ENSG00000260519, ENSG00000260526, ENSG00000260565, ENSG00000260584, ENSG00000260641, ENSG00000260657, ENSG00000260669, ENSG00000260702, ENSG00000260714, ENSG00000260729, ENSG00000260774, ENSG00000260778, ENSG00000260874, ENSG00000260899,
ENSG00000260908, ENSG00000260927, ENSG00000261029, ENSG00000261071, ENSG00000261147, ENSG00000261220, ENSG00000261227, ENSG00000261242, ENSG00000261303, ENSG00000261424, ENSG00000261431, ENSG00000261437, ENSG00000261485, ENSG00000261514, ENSG00000261553, ENSG00000261575, ENSG00000261595, ENSG00000261717, ENSG00000261886, ENSG00000262001, ENSG00000262302, ENSG00000262304, ENSG00000262481, ENSG00000262583, ENSG00000262587,
ENSG00000262633, ENSG00000262660, ENSG00000262728, ENSG00000262879, ENSG00000263020, ENSG00000263063, ENSG00000263212, ENSG00000263370, ENSG00000263620, ENSG00000263627, ENSG00000263809, ENSG00000264058, ENSG00000264187, ENSG00000264431, ENSG00000264443, ENSG00000264538, ENSG00000264668, ENSG00000264813, ENSG00000264920, ENSG00000265257, ENSG00000265342, ENSG00000265451, ENSG00000265460, ENSG00000266013, ENSG00000266149,
ENSG00000266202, ENSG00000266304, ENSG00000266473, ENSG00000266575, ENSG00000266824, ENSG00000266904, ENSG00000266929, ENSG00000266933, ENSG00000266959, ENSG00000267001, ENSG00000267002, ENSG00000267110, ENSG00000267120, ENSG00000267121, ENSG00000267140, ENSG00000267147, ENSG00000267261, ENSG00000267265, ENSG00000267278, ENSG00000267280, ENSG00000267282, ENSG00000267287, ENSG00000267303, ENSG00000267312, ENSG00000267395,
ENSG00000267408, ENSG00000267409, ENSG00000267416, ENSG00000267432, ENSG00000267475, ENSG00000267519, ENSG00000267533, ENSG00000267552, ENSG00000267598, ENSG00000267699, ENSG00000267713, ENSG00000267737, ENSG00000267750, ENSG00000267764, ENSG00000267778, ENSG00000267852, ENSG00000267858, ENSG00000267905, ENSG00000267952, ENSG00000267980, ENSG00000267986, ENSG00000268083, ENSG00000268133, ENSG00000268173, ENSG00000268186,
ENSG00000268230, ENSG00000268364, ENSG00000268510, ENSG00000268784, ENSG00000268790, ENSG00000268858, ENSG00000269019, ENSG00000269028, ENSG00000269038, ENSG00000269151, ENSG00000269303, ENSG00000269352, ENSG00000269403, ENSG00000269516, ENSG00000269749, ENSG00000269859, ENSG00000269961, ENSG00000270149, ENSG00000270177, ENSG00000270332, ENSG00000270344, ENSG00000270435, ENSG00000270532, ENSG00000270604, ENSG00000270607,
ENSG00000270673, ENSG00000270775, ENSG00000270982, ENSG00000271040, ENSG00000271119, ENSG00000271129, ENSG00000271200, ENSG00000271307, ENSG00000271335, ENSG00000271361, ENSG00000271380, ENSG00000271428, ENSG00000271443, ENSG00000271538, ENSG00000271576, ENSG00000271784, ENSG00000271853, ENSG00000271855, ENSG00000271857, ENSG00000271888, ENSG00000271938, ENSG00000271949, ENSG00000271959, ENSG00000272057, ENSG00000272081,
ENSG00000272086, ENSG00000272104, ENSG00000272139, ENSG00000272145, ENSG00000272146, ENSG00000272162, ENSG00000272172, ENSG00000272192, ENSG00000272205, ENSG00000272259, ENSG00000272269, ENSG00000272273, ENSG00000272277, ENSG00000272282, ENSG00000272297, ENSG00000272384, ENSG00000272410, ENSG00000272438, ENSG00000272459, ENSG00000272502, ENSG00000272524, ENSG00000272525, ENSG00000272556, ENSG00000272562, ENSG00000272617,
ENSG00000272645, ENSG00000272647, ENSG00000272657, ENSG00000272662, ENSG00000272677, ENSG00000272692, ENSG00000272721, ENSG00000272734, ENSG00000272741, ENSG00000272752, ENSG00000272762, ENSG00000272772, ENSG00000272853, ENSG00000272888, ENSG00000272894, ENSG00000272921, ENSG00000272927, ENSG00000272931, ENSG00000272933, ENSG00000272969, ENSG00000272994, ENSG00000273004, ENSG00000273049, ENSG00000273084, ENSG00000273129,
ENSG00000273154, ENSG00000273155, ENSG00000273184, ENSG00000273189, ENSG00000273249, ENSG00000273269, ENSG00000273270, ENSG00000273297, ENSG00000273299, ENSG00000273331, ENSG00000273345, ENSG00000273432, ENSG00000273472, ENSG00000273571, ENSG00000273596, ENSG00000273654, ENSG00000273674, ENSG00000273720, ENSG00000273734, ENSG00000273796, ENSG00000273961, ENSG00000274086, ENSG00000274114, ENSG00000274259, ENSG00000274269,
ENSG00000274547, ENSG00000274605, ENSG00000274740, ENSG00000274760, ENSG00000274798, ENSG00000274874, ENSG00000274922, ENSG00000274934, ENSG00000275038, ENSG00000275157, ENSG00000275386, ENSG00000275468, ENSG00000275559, ENSG00000275630, ENSG00000275645, ENSG00000275646, ENSG00000275674, ENSG00000276087, ENSG00000276089, ENSG00000276105, ENSG00000276116, ENSG00000276141, ENSG00000276302, ENSG00000276609, ENSG00000276678,
ENSG00000276685, ENSG00000276805, ENSG00000277108, ENSG00000277112, ENSG00000277427, ENSG00000277460, ENSG00000277511, ENSG00000277524, ENSG00000277602, ENSG00000277766, ENSG00000277782, ENSG00000277830, ENSG00000278013, ENSG00000278334, ENSG00000278400, ENSG00000278887, ENSG00000278952, ENSG00000278977, ENSG00000278987, ENSG00000279029, ENSG00000279048, ENSG00000279063, ENSG00000279122, ENSG00000279140, ENSG00000279164,
ENSG00000279174, ENSG00000279198, ENSG00000279212, ENSG00000279227, ENSG00000279243, ENSG00000279306, ENSG00000279329, ENSG00000279339, ENSG00000279362, ENSG00000279369, ENSG00000279394, ENSG00000279401, ENSG00000279407, ENSG00000279410, ENSG00000279422, ENSG00000279446, ENSG00000279450, ENSG00000279491, ENSG00000279590, ENSG00000279605, ENSG00000279610, ENSG00000279613, ENSG00000279642, ENSG00000279673, ENSG00000279689,
ENSG00000279692, ENSG00000279742, ENSG00000279753, ENSG00000279771, ENSG00000279781, ENSG00000279799, ENSG00000279809, ENSG00000279815, ENSG00000279827, ENSG00000279840, ENSG00000279858, ENSG00000279877, ENSG00000279879, ENSG00000279886, ENSG00000279901, ENSG00000279935, ENSG00000280022, ENSG00000280040, ENSG00000280109, ENSG00000280117, ENSG00000280132, ENSG00000280138, ENSG00000280152, ENSG00000280163, ENSG00000280177,
ENSG00000280186, ENSG00000280187, ENSG00000280194, ENSG00000280212, ENSG00000280233, ENSG00000280239, ENSG00000280302, ENSG00000280303, ENSG00000280331, ENSG00000280367, ENSG00000280400, ENSG00000280417, ENSG00000280426, ENSG00000280435, ENSG00000280440, ENSG00000280530, ENSG00000280890, ENSG00000280916, ENSG00000280987, ENSG00000281010, ENSG00000281039, ENSG00000281126, ENSG00000281311, ENSG00000281348, ENSG00000281501,
ENSG00000281808, ENSG00000282206, ENSG00000282278, ENSG00000282527, ENSG00000282682, ENSG00000282827, ENSG00000282836, ENSG00000282840, ENSG00000282912, ENSG00000283040, ENSG00000283123, ENSG00000283151, ENSG00000283189, ENSG00000283208, ENSG00000283233, ENSG00000283251, ENSG00000283263, ENSG00000283299, ENSG00000283332, ENSG00000283352, ENSG00000283356, ENSG00000283411, ENSG00000283430, ENSG00000283515, ENSG00000283525,
ENSG00000283563, ENSG00000283580, ENSG00000283635, ENTPD1-AS1, ENTPD3-AS1, ENTPD5, ENTPD6, ENTPD7, ENTPD8, ENTR1, EOGT, EOLA1, EOLA1-DT, EOMES, EP300, EP300-AS1, EP400P1, EPAS1, EPB41, EPB41L1, EPB41L2, EPB41L4A, EPB41L4B, EPC1, EPC1-AS1,
EPC2, EPCAM, EPG5, EPHA1, EPHA10, EPHA2, EPHA4, EPHB1, EPHB2, EPHB3, EPHB6, EPHX1, EPHX2, EPHX4, EPM2A, EPM2A-DT, EPN1, EPN2, EPN3, EPOP, EPOR, EPPK1, EPS15L1, EPS8L1, EPSTI1,
ERAL1, ERAP1, ERBB2, ERBB3, ERBIN, ERC1, ERCC1, ERCC3, ERCC4, EREG, ERFE, ERGIC1, ERGIC3, ERI1, ERI2, ERI3, ERICH1, ERICH5, ERICH6, ERICH6-AS1, ERLEC1, ERLIN1, ERLN, ERMAP, ERMARD,
ERMN, ERMP1, ERN1, ERO1B, ERP29, ERP44, ERRFI1, ESAM, ESAM-AS1, ESCO1, ESD, ESF1, ESPL1, ESPN, ESR1, ESR2, ESRP1, ESRP2, ESRRA, ESS2, ESYT1, ESYT2, ETFA, ETFB, ETFBKMT,
ETFDH, ETFRF1, ETHE1, ETNK2, ETS1, ETS2, ETV2, ETV3, ETV4, ETV5, ETV6, EVA1A, EVA1C, EVI5, EVPL, EWSAT1, EWSR1, EXD1, EXD2, EXD3, EXO1, EXOC2, EXOC3, EXOC3L1, EXOC3L4,
EXOC4, EXOC5, EXOC6B, EXOC7, EXOC8, EXOG, EXOSC1, EXOSC3, EXOSC4, EXOSC6, EXOSC7, EXOSC8, EXOSC9, EXT1, EXTL2, EXTL3, EXTL3-AS1, EZH2, EZR, F12, F2R, F2RL1, F3, F5, F8,
FA2H, FAABTP, FAAH, FAAH2, FAAP100, FAAP20, FAAP24, FABP5, FABP5P3, FABP5P5, FADD, FADS1, FADS2, FADS3, FAH, FAHD1, FAHD2A, FAIM, FAIM2, FALEC, FAM110A, FAM110C, FAM111A, FAM111B, FAM114A1,
FAM114A2, FAM117A, FAM117B, FAM120A, FAM120AOS, FAM120B, FAM120C, FAM131A, FAM131B-AS2, FAM131C, FAM133B, FAM13A, FAM149A, FAM149B1, FAM151B, FAM151B-DT, FAM157A, FAM161A, FAM162A, FAM167A, FAM168A, FAM169A, FAM171A1, FAM171A2, FAM171B,
FAM174A-DT, FAM178B, FAM185A, FAM187A, FAM193B, FAM199X, FAM204A, FAM20C, FAM216A, FAM217B, FAM219B, FAM21EP, FAM220A, FAM221B, FAM222A, FAM222A-AS1, FAM222B, FAM227B, FAM228B, FAM229B, FAM240C, FAM241B, FAM24B, FAM25A, FAM3A,
FAM3C, FAM41C, FAM43A, FAM47E, FAM47E-STBD1, FAM50A, FAM50B, FAM53A, FAM53B, FAM66B, FAM76A, FAM76B, FAM78A, FAM78B, FAM81A, FAM86DP, FAM86EP, FAM86HP, FAM86JP, FAM86KP, FAM89B, FAM91A1, FAN1, FANCA, FANCB,
FANCD2, FANCI, FANCL, FANK1, FAP, FAR1, FARP1, FARP2, FARS2, FAS, FASN, FASTK, FASTKD1, FASTKD3, FASTKD5, FAT1, FAUP4, FAXC, FBF1, FBH1, FBL, FBLIM1, FBLN1, FBLN5, FBN3,
FBRS, FBRSL1, FBXL12, FBXL13, FBXL14, FBXL15, FBXL16, FBXL17, FBXL19, FBXL19-AS1, FBXL2, FBXL20, FBXL6, FBXL8, FBXO11, FBXO15, FBXO17, FBXO2, FBXO21, FBXO24, FBXO25, FBXO27, FBXO28, FBXO3, FBXO30,
FBXO31, FBXO32, FBXO33, FBXO34, FBXO34-AS1, FBXO36, FBXO4, FBXO41, FBXO42, FBXO44, FBXO45, FBXO46, FBXO48, FBXO6, FBXO7, FBXW2, FBXW5, FBXW7, FCGRT, FCHO1, FCHO2, FCHSD2, FCSK, FDPS, FDX2,
FDXR, FECH, FEM1A, FEM1C, FEN1, FENDRR, FER, FER1L4, FER1L5, FER1L6-AS1, FERMT1, FERMT2, FETUB, FEZF1-AS1, FGD3, FGD4, FGD5-AS1, FGD6, FGF18, FGF19, FGF2, FGF8, FGF9, FGFR1, FGFR2,
FGFR3, FGFR4, FGFRL1, FGGY, FH, FHAD1, FHDC1, FHIP1A, FHIP1A-DT, FHIP1B, FHIP2A, FHIP2B, FHL1, FHL1P1, FHL2, FHL3, FHOD1, FHOD3, FIBCD1, FIG4, FIGNL1, FIP1L1, FIZ1, FJX1, FKBP10,
FKBP14, FKBP1A, FKBP1B, FKBP2, FKBP4, FKBP8, FKBP9, FKBPL, FKRP, FLAD1, FLCN, FLII, FLJ13224, FLJ30679, FLJ33534, FLJ38576, FLNA, FLNB, FLNC, FLNC-AS1, FLOT1, FLT3, FLT3LG, FLT4, FLVCR1,
FLVCR1-DT, FLYWCH1, FLYWCH2, FMC1, FMC1-LUC7L2, FMN1, FMNL1, FMNL3, FMO5, FMR1, FMR1-AS1, FN1, FNBP1L, FNDC1, FNDC10, FNDC11, FNDC3A, FNDC3B, FNDC5, FNIP2, FNTA, FNTB, FOS, FOSB, FOSL1,
FOSL2, FOXA3, FOXC1, FOXD1, FOXD3, FOXD3-AS1, FOXF1, FOXJ2, FOXJ3, FOXK1, FOXK2, FOXL1, FOXM1, FOXN3, FOXN3-AS1, FOXN4, FOXO3, FOXO4, FOXP1, FOXP2, FOXP4, FOXP4-AS1, FOXQ1, FOXRED1, FOXRED2,
FP565171.1, FPGS, FPGT, FPGT-TNNI3K, FPR2, FRA10AC1, FRAS1, FRAT2, FRG1, FRG1-DT, FRG1BP, FRG1CP, FRG1HP, FRG1JP, FRMD3, FRMD5, FRMD6, FRMD6-AS1, FRMD8, FRS3, FRY, FSAF1, FSCN1, FSCN2, FSD1,
FSD1L, FSTL1, FSTL3, FTCDNL1, FTH1, FTL, FTO, FTSJ1, FTSJ3, FTX, FUCA1, FUNDC2, FUOM, FURIN, FUT3, FUT8, FXN, FXR1, FXR2, FXYD5, FXYD6, FXYD6-FXYD2, FXYD7, FYCO1, FYN,
FYRD1, FYTTD1, FZD1, FZD4, FZD4-DT, FZD5, FZD6, FZD7, FZD9, FZR1, G3BP1, G3BP2, G6PD, GAA, GAB1, GAB2, GABARAP, GABARAPL1, GABARAPL2, GABBR1, GABBR2, GABPB2, GABRQ, GADD45A, GADD45B,
GADD45G, GAL3ST1, GALE, GALK1, GALK2, GALNS, GALNT10, GALNT11, GALNT12, GALNT18, GALNT2, GALNT3, GALNT4, GALNT6, GALNT7-DT, GALNT9, GALT, GAMT, GAPDH, GAPVD1, GAR1, GAR1-DT, GAREM1, GAREM2, GARIN5A,
GARNL3, GARRE1, GARS1, GART, GAS2, GAS2L1, GAS2L3, GAS5, GAS6-DT, GAS7, GASK1A, GATA2, GATA3, GATA3-AS1, GATA6, GATA6-AS1, GATAD2A, GATAD2B, GATB, GATC, GATD1-DT, GATM, GBA1, GBA1LP, GBA2,
GBX1, GBX2, GBX2-AS1, GCA, GCAT, GCAWKR, GCC1, GCC2-AS1, GCFC2, GCGR, GCH1, GCLC, GCLM, GCN1, GCNT1, GCOM1, GDA, GDAP1, GDAP2, GDE1, GDF11, GDF15, GDF5, GDF9, GDI1,
GDPD1, GDPD5, GDPGP1, GEM, GEMIN4, GEMIN6, GEMIN7, GEMIN8, GET1, GET4, GFAP, GFER, GFI1, GFI1B, GFM1, GFOD1, GFOD2, GFPT1, GFPT2, GFUS, GFY, GGA1, GGA3, GGACT, GGCT,
GGCTP1, GGH, GGN, GGNBP2, GGPS1, GGT1, GGT7, GGTA1, GHDC, GHET1, GHRHR, GHRLOS, GIN1, GINS3, GINS4, GIPC1, GIPC3, GIPR, GIT1, GJA3, GJB2, GJB3, GJB4, GJC1, GJC3,
GK, GK5, GKAP1, GLB1, GLB1L, GLCCI1, GLCE, GLDC, GLG1, GLI1, GLI4, GLIPR1L1, GLIPR1L2, GLIPR2, GLIS3, GLMN, GLRX, GLRX2, GLRX3, GLRX5, GLS, GLT8D1, GLT8D2, GLTC1, GLTP,
GLUD1, GLUD1P2, GLUL, GLYCTK, GLYR1, GMCL1, GMDS-DT, GMEB2, GMNC, GMPPA, GMPR, GMPR2, GNA11, GNA12, GNA13, GNA15, GNAI1, GNAI2, GNAI3, GNAL, GNAQ, GNAS, GNAT2, GNAZ, GNB1,
GNB1-DT, GNB2, GNB5, GNE, GNG4, GNG5, GNG7, GNL1, GNL3, GNL3L, GNMT, GNPAT, GNPDA1, GNPDA2, GNPNAT1, GNPTAB, GNPTG, GNS, GOLGA1, GOLGA5, GOLGA7, GOLGA7B, GOLGA7B-DT, GOLGA8B, GOLM1,
GOLM2, GOLPH3, GOLT1A, GOPC, GORASP1, GORASP2, GOSR1, GOSR2, GOT2, GPAA1, GPALPP1, GPAM, GPANK1, GPAT3, GPAT4, GPATCH11, GPATCH8, GPBP1, GPBP1L1, GPC1, GPC1-AS1, GPC2, GPC3, GPC4, GPC5,
GPCPD1, GPD1, GPD1L, GPD2, GPER1, GPHA2, GPHN, GPHRA, GPHRB, GPI, GPLD1, GPM6A, GPM6B, GPN2, GPN3, GPR107, GPR108, GPR137, GPR137B, GPR143, GPR146, GPR153, GPR156, GPR157, GPR160,
GPR161, GPR162, GPR176, GPR176-DT, GPR199P, GPR20, GPR3, GPRC5A, GPRC5B, GPRC5C, GPRC5D-AS1, GPRIN1, GPS1, GPS2, GPSM1, GPSM2, GPSM3, GPX4, GRAMD1A, GRAMD1C, GRAMD2A, GRAMD2B, GRAMD4, GRB10, GRB14,
GRB2, GRB7, GREB1L, GREB1L-DT, GREP1, GRHL1, GRHL3, GRHPR, GRID2, GRIK4, GRIN1, GRIN2A, GRIN2C, GRIN3B, GRINA, GRIP2, GRIPAP1, GRK2, GRK3, GRK3-AS1, GRK4, GRK5, GRK6, GRM2, GRM4,
GRPEL1, GRPEL2, GRSF1, GRTP1, GSDMD, GSDME, GSE1, GSEC, GSK3B, GSK3B-DT, GSN, GSN-AS1, GSPT1, GSR, GSS, GSTA4, GSTCD, GSTK1, GSTM4, GSTO1, GSTO2, GSTP1, GSTZ1, GTF2A1, GTF2A1-AS1,
GTF2A2, GTF2B, GTF2E2, GTF2H1, GTF2H3, GTF2H4, GTF2H5, GTF2I, GTF2IP12, GTF2IP4, GTF2IRD1P1, GTF3A, GTF3C1, GTF3C3, GTF3C4, GTF3C5, GTPBP1, GTPBP2, GTPBP8, GTSE1, GTSE1-DT, GTSF1, GUCD1, GUF1, GUK1,
GUSB, GUSBP11, GUSBP2, GVQW3, GXYLT1, GXYLT2, GYG1, GYS1, GZF1, H1-0, H1-10, H1-2, H1-4, H1-8, H1-9P, H2AC21, H2AC25, H2AZ1, H2AZ2, H2AZ2-DT, H2BC26, H2BC6, H3-3A, H3-3B, H3C9P,
H4C11, H4C12, H4C8, H6PD, HABP4, HACD1, HACD2, HACD3, HACL1, HACL2, HADHA, HADHB, HAGH, HAGHL, HAO1, HAP1, HAPLN1, HAPSTR1, HAR1B, HARBI1, HARS1, HARS2, HAS3, HASPIN, HAUS1,
HAUS2, HAUS4, HAUS5, HAUS5-DT, HAUS7, HAUS8, HBEGF, HBP1, HBS1L, HCFC1, HCFC1R1, HCFC2, HCG18, HCG25, HCG27, HCN3, HCP5, HCRTR1, HDAC1, HDAC10, HDAC11, HDAC2, HDAC3, HDAC4, HDAC4-AS1,
HDAC5, HDAC6, HDAC7, HDAC9, HDDC3, HDGF, HDGFL2, HDHD5, HDHD5-AS1, HDIP1, HDLBP, HEATR5A, HEATR5A-DT, HEATR5B, HEBP1, HEBP2, HECA, HECTD1, HECTD3, HECTD4, HECW1, HECW2, HEG1, HEIH, HELLS,
HELZ, HELZ2, HEMK1, HEMK2, HERC1, HERC3, HERC5, HERC6, HERPUD1, HERPUD2, HERPUD2-AS1, HES1, HES2, HES4, HES6, HEXA, HEXA-AS1, HEXB, HEXD, HEXIM1, HEXIM2, HEY1, HEY2, HEY2-AS1, HEYL,
HFM1, HGFAC, HGH1, HGS, HHATL, HHATL-AS1, HHEX, HIBADH, HIBCH, HIC1, HID1, HIF1A, HIF1A-AS3, HIF1AN, HIF3A, HIGD2B, HILPDA, HILPDA-AS1, HINFP, HINT1, HINT2, HIP1, HIP1R, HIPK1, HIPK1-AS1,
HIPK2, HIPK3, HIRA, HIRIP3, HIVEP1, HK1, HK2, HK2-DT, HLA-DMA, HLA-DPA1, HLA-F, HLA-H, HLCS, HLCS-AS1, HLF, HLTF, HLX, HLX-AS1, HM13, HM13-AS1, HMBOX1, HMBS, HMCES, HMCN1, HMG20A,
HMG20B, HMGA1, HMGA2, HMGB1, HMGB2, HMGB3, HMGB3P22, HMGCL, HMGCR, HMGCS1, HMGN1, HMGN1P33, HMGN3, HMGXB3, HMGXB4, HMMR, HMOX1, HMOX2, HMSD, HNF4A, HNF4G, HNRNPA0, HNRNPA1, HNRNPA2B1, HNRNPAB,
HNRNPD, HNRNPDL, HNRNPF, HNRNPH1, HNRNPL, HNRNPM, HNRNPU, HNRNPUL1, HNRNPUL2, HNRNPUL2-BSCL2, HOGA1, HOMER2, HOMER3, HOOK2, HOOK3, HOXA1, HOXA10, HOXA10-HOXA9, HOXA11-AS, HOXA13, HOXA3, HOXA4, HOXA6, HOXA7, HOXA9,
HOXB-AS1, HOXB2, HOXB3, HOXB5, HOXB6, HOXB9, HOXC-AS1, HOXC10, HOXC13, HOXC4, HOXC6, HOXC9, HOXD11, HOXD3, HP1BP3, HPCA, HPCAL1, HPGD, HPN, HPRT1, HPS1, HPS3, HPS4, HPS5, HPS6,
HPSE, HPX, HR, HRAS, HRCT1, HRH1, HRH3, HRK, HS1BP3, HS3ST1, HS6ST1, HS6ST3, HSBP1, HSBP1L1, HSCB, HSD11B1L, HSD11B2, HSD17B1-AS1, HSD17B11, HSD17B4, HSD17B6, HSD17B7, HSD17B8, HSD3B7, HSD52,
HSDL1, HSF1, HSF2BP, HSF4, HSH2D, HSP90AA1, HSP90AB1, HSP90B1, HSPA12A, HSPA2, HSPA2-AS1, HSPA4, HSPA4L, HSPA5, HSPA5-DT, HSPA6, HSPA8, HSPA9, HSPB1, HSPB6, HSPB9, HSPBAP1, HSPBP1, HSPD1, HSPE1,
HSPE1-MOB4, HSPG2, HTATIP2, HTATSF1, HTD2, HTR5A, HTR7, HTR7P1, HTT, HTT-AS, HUS1, HUWE1, HYAL1, HYAL2, HYAL3, HYCC2, HYI, HYI-AS1, HYKK, HYLS1, HYOU1, IAH1, IBA57, IBA57-DT, ICA1L,
ICAM1, ICAM3, ICAM4-AS1, ICAM5, ICE1, ICMT, ICMT-DT, ID2, ID2-AS1, ID3, IDE, IDH1, IDH1-AS1, IDH3A, IDH3G, IDI2-AS1, IDS, IDUA, IER2, IER5L, IFFO2, IFI27L1, IFI35, IFI6, IFIH1,
IFNAR1, IFNAR2, IFNGR1, IFNGR2, IFNLR1, IFNWP19, IFRD1, IFRD2, IFT140, IFT172, IFT22, IFT25, IFT38, IFT46, IFT52, IFT54, IFT56, IFT70A, IFT74, IFT74-AS1, IFT80, IFT88, IFTAP, IGF1R, IGF2
